Relations of Homo sapiens LACTB in curated interaction databases, through Pathway Commons

LACTB interacts with ACAD9 (IntAct/BioGRID) [PMID 31617661]; AHCY (IntAct) [PMID 28877994]; AIFM1 (IntAct/BioGRID) [PMID 29568061, 31617661, 34079125]; AK2 (IntAct/BioGRID) [PMID 31617661]; ANLN (BioGRID) [PMID 31586073]; APOO (BioGRID) [PMID 32877691]; APOOL (IntAct/BioGRID) [PMID 31617661]; APP (BioGRID) [PMID 31536960]; ARMCX3 (BioGRID) [PMID 31536960]; ASPH (BioGRID) [PMID 31536960]; ATAD3A (IntAct/BioGRID) [PMID 31617661]; ATAD3B (IntAct/BioGRID) [PMID 31617661]; ATP6V1B2 (BioGRID) [PMID 31536960]; ATPAF1 (IntAct/BioGRID) [PMID 31617661]; AUH (BioGRID) [PMID 31536960]; BCKDHA (BioGRID) [PMID 31536960]; BCL2L13 (IntAct/BioGRID) [PMID 31617661]; BMI1 (IntAct/BioGRID) [PMID 34316702]; C1QBP (BioGRID) [PMID 27499296, 31536960]; CALM1 (BioGRID) [PMID 15840729]; CALM2 (BioGRID) [PMID 15840729]; CALM3 (BioGRID) [PMID 15840729]; CAMK2A (BioGRID) [PMID 33961781]; CANX (BioGRID) [PMID 31536960]; CAPN2 (IntAct/BioGRID) [PMID 31617661].
LACTB interacts with CBR1 (IntAct/BioGRID) [PMID 31617661]; CCDC102A (IntAct/BioGRID) [PMID 28514442, 33961781]; CDA (BioGRID) [PMID 33961781]; CDC34 (BioGRID) [PMID 29564676]; CGAS (BioGRID) [PMID 30471916]; CHCHD3 (IntAct/BioGRID) [PMID 31617661]; CHCHD4 (IntAct/BioGRID) [PMID 31617661]; CIT (BioGRID) [PMID 31586073]; CKMT1A (IntAct/BioGRID) [PMID 31617661, 33961781]; CKMT1B (IntAct/BioGRID) [PMID 31617661, 33961781]; CKMT2 (BioGRID) [PMID 33961781]; CLGN (BioGRID) [PMID 11784061]; CLPB (IntAct/BioGRID) [PMID 31617661]; COA7 (IntAct/BioGRID) [PMID 31617661]; COPRS (IntAct/BioGRID) [PMID 28514442, 33961781]; CORO1C (BioGRID) [PMID 31536960]; COX14 (IntAct/BioGRID) [PMID 29568061]; COX15 (IntAct/BioGRID) [PMID 31617661]; COX4I1 (IntAct/BioGRID) [PMID 29568061, 31617661, 34079125]; COX5A (IntAct/BioGRID) [PMID 31617661]; COX5B (IntAct/BioGRID) [PMID 31617661]; COX6C (BioGRID) [PMID 31536960]; COX8A (BioGRID) [PMID 31536960]; CPOX (IntAct/BioGRID) [PMID 31617661]; CRP (BioGRID) [PMID 33961781].
LACTB interacts with CTBP1 (IntAct) [PMID 31041561]; CTNNB1 (BioGRID) [PMID 31536960]; CTTN (IntAct) [PMID 28877994]; CUL4A (BioGRID) [PMID 32235678]; CYC1 (BioGRID) [PMID 31536960]; CYCS (IntAct/BioGRID) [PMID 31617661]; DCPS (BioGRID) [PMID 29478914]; DCXR (IntAct/BioGRID) [PMID 31617661]; DDRGK1 (BioGRID) [PMID 32807901]; DIABLO (BioGRID) [PMID 32877691]; DLD (BioGRID) [PMID 31536960]; DNAJC11 (IntAct/BioGRID) [PMID 31536960, 31617661]; DNAJC4 (BioGRID) [PMID 33957083]; E2F1 (BIND) [PMID 12629508]; E2F4 (BIND) [PMID 12629508]; ECH1 (BioGRID) [PMID 27499296]; ECT2 (BioGRID) [PMID 31586073]; ELAVL1 (BioGRID) [PMID 19322201]; EMC2 (BioGRID) [PMID 31536960]; ENDOG (IntAct/BioGRID) [PMID 31617661]; ESR1 (IntAct) [PMID 21182205]; ESR2 (IntAct/BioGRID) [PMID 21182203, 29509190]; EXD2 (IntAct/BioGRID) [PMID 31617661]; FBXO32 (BioGRID) [PMID 33462405]; FOXN1 (IntAct/BioGRID) [PMID 25609649].
LACTB interacts with FTL (BioGRID) [PMID 33961781]; GLUL (BioGRID) [PMID 33961781]; GNPDA1 (BioGRID) [PMID 33961781]; HAX1 (IntAct/BioGRID) [PMID 31617661]; HCCS (IntAct/BioGRID) [PMID 31617661]; HDAC6 (BioGRID) [PMID 35676659]; HDLBP (BioGRID) [PMID 36244648]; HERC2 (BioGRID) [PMID 25476789]; HMOX2 (BioGRID) [PMID 31536960]; HSCB (IntAct/BioGRID) [PMID 28380382]; HSPB2 (BioGRID) [PMID 33961781]; HTRA2 (IntAct/BioGRID) [PMID 31617661]; IARS2 (IntAct/BioGRID) [PMID 31617661]; IBTK (IntAct/BioGRID) [PMID 26496610]; IMMP1L (IntAct/BioGRID) [PMID 31617661]; IMMP2L (IntAct/BioGRID) [PMID 31617661]; IMMT (IntAct/BioGRID) [PMID 31536960, 31617661]; IMPDH1 (BioGRID) [PMID 33961781]; KCNE3 (BioGRID) [PMID 33961781]; KCTD17 (BioGRID) [PMID 33961781]; KCTD6 (BioGRID) [PMID 33961781]; KIF14 (BioGRID) [PMID 31586073]; KIF20A (BioGRID) [PMID 31586073]; KIF23 (BioGRID) [PMID 31586073]; LETM1 (IntAct/BioGRID) [PMID 31617661].
LACTB interacts with LONP1 (BioGRID) [PMID 31536960, 32877691]; LRPPRC (BioGRID) [PMID 31536960]; LRRC59 (BioGRID) [PMID 31536960]; MARCHF8 (BioGRID) [PMID 32614325]; MDH2 (IntAct/BioGRID) [PMID 31617661]; MED13L (IntAct/BioGRID) [PMID 30021884]; MICOS10 (BioGRID) [PMID 31536960]; MICU1 (IntAct/BioGRID) [PMID 31617661]; MICU2 (IntAct/BioGRID) [PMID 31617661]; MIX23 (IntAct/BioGRID) [PMID 31617661]; MTARC1 (IntAct/BioGRID) [PMID 31617661]; MTARC2 (IntAct/BioGRID) [PMID 31617661]; MTX2 (IntAct/BioGRID) [PMID 31617661]; MYC (BioGRID) [PMID 35013218]; MYO18A (IntAct/BioGRID) [PMID 30021884]; NAPA (IntAct) [PMID 28877994]; NAPG (IntAct) [PMID 28877994]; NDUFA8 (IntAct/BioGRID) [PMID 31617661]; NDUFB10 (IntAct/BioGRID) [PMID 31617661]; NDUFS1 (BioGRID) [PMID 31536960]; NDUFS2 (BioGRID) [PMID 31536960]; NDUFS3 (BioGRID) [PMID 31536960]; NDUFS8 (IntAct/BioGRID) [PMID 31617661]; NDUFV1 (BioGRID) [PMID 31536960]; NDUFV2 (BioGRID) [PMID 31536960].
LACTB interacts with NEURL4 (IntAct) [PMID 29426014]; NIPSNAP3A (BioGRID) [PMID 33961781]; NIPSNAP3B (BioGRID) [PMID 33961781]; NME4 (BioGRID) [PMID 27499296]; NMNAT1 (BioGRID) [PMID 33961781]; NNT (BioGRID) [PMID 31536960]; NPTX2 (BioGRID) [PMID 33961781]; NSFL1C (BioGRID) [PMID 26389662]; NUDCD1 (IntAct) [PMID 29021621]; NUDT19 (IntAct/BioGRID) [PMID 31617661]; OCIAD1 (BioGRID) [PMID 32877691]; OGT (BioGRID) [PMID 32994395]; OMA1 (IntAct/BioGRID) [PMID 31617661]; OPA1 (IntAct/BioGRID) [PMID 31617661]; P4HA1 (BioGRID) [PMID 31536960]; PARL (IntAct/BioGRID) [PMID 31617661]; PAXIP1 (BioGRID) [PMID 22990118]; PCBD1 (BioGRID) [PMID 33961781]; PDHB (BioGRID) [PMID 31536960]; PDS5A (IntAct/BioGRID) [PMID 30021884]; PHB1 (BioGRID) [PMID 27025967]; PHB2 (BioGRID) [PMID 34079125]; PHGDH (IntAct) [PMID 28877994]; PITRM1 (BioGRID) [PMID 27499296]; PLEKHA7 (IntAct) [PMID 28877994].
LACTB interacts with POLDIP2 (BioGRID) [PMID 27499296]; POR (BioGRID) [PMID 31536960]; PRC1 (BioGRID) [PMID 31586073]; PRDX3 (BioGRID) [PMID 33961781]; PRNP (BioGRID) [PMID 36543142]; PTPRF (BioGRID) [PMID 25458010]; PYCR1 (IntAct/BioGRID) [PMID 31617661]; QPRT (BioGRID) [PMID 33961781]; RAF1 (BioGRID) [PMID 36244648]; RB1 (BIND) [PMID 12629508]; RBL1 (BIND) [PMID 12629508]; RBL2 (BIND) [PMID 12629508]; RCN2 (BioGRID) [PMID 31536960]; RECQL4 (BioGRID) [PMID 29229926]; RIOK1 (IntAct/BioGRID) [PMID 28514442]; ROS1 (IntAct/BioGRID) [PMID 30021884]; RPN1 (IntAct) [PMID 28877994]; RPRD1B (IntAct) [PMID 28877994]; RPS6 (IntAct/BioGRID) [PMID 29568061]; RPSA (IntAct) [PMID 28877994]; RRBP1 (IntAct) [PMID 28877994]; RSPRY1 (IntAct) [PMID 28877994]; SAFB (IntAct) [PMID 28877994]; SAMM50 (IntAct/BioGRID) [PMID 31617661]; SCO1 (IntAct/BioGRID) [PMID 29568061].
LACTB interacts with SDC4 (IntAct) [PMID 28877994]; SEC13 (IntAct) [PMID 28877994]; SEC23A (IntAct) [PMID 28877994]; SEC23B (IntAct) [PMID 28877994]; SEC24C (IntAct) [PMID 28877994]; SEH1L (IntAct) [PMID 28877994]; SEMA7A (IntAct) [PMID 28877994]; SEPHS1 (IntAct) [PMID 28877994]; SEPTIN2 (IntAct) [PMID 28877994]; SEPTIN7 (IntAct) [PMID 28877994]; SERPINH1 (IntAct) [PMID 28877994]; SET (IntAct) [PMID 28877994]; SETD1A (IntAct) [PMID 28877994]; SF1 (IntAct) [PMID 28877994]; SFPQ (IntAct) [PMID 28877994]; SFTPC (BioGRID) [PMID 33961781]; SFXN1 (IntAct/BioGRID) [PMID 29568061, 34079125]; SGF29 (IntAct) [PMID 28877994]; SGTA (IntAct) [PMID 28877994]; SH3GL1 (IntAct) [PMID 28877994]; SH3KBP1 (IntAct) [PMID 28877994]; SHKBP1 (IntAct) [PMID 28877994]; SIPA1L3 (IntAct) [PMID 28877994]; SLBP (IntAct) [PMID 28877994]; SLC25A12 (IntAct/BioGRID) [PMID 31617661, 32877691].
LACTB interacts with SLC25A24 (BioGRID) [PMID 31536960]; SLC25A51 (BioGRID) [PMID 32877691]; SLC30A9 (IntAct/BioGRID) [PMID 31617661]; SMN1 (IntAct) [PMID 28877994]; SMN2 (IntAct) [PMID 28877994]; SMTN (IntAct) [PMID 28877994]; SNRNP70 (IntAct) [PMID 28877994]; SNW1 (IntAct) [PMID 28877994]; SNX27 (BioGRID) [PMID 34315543]; SNX9 (IntAct) [PMID 28877994]; SORBS1 (IntAct) [PMID 28877994]; SORBS2 (IntAct) [PMID 28877994]; SOX2 (BioGRID) [PMID 21280222]; SPINT1 (IntAct) [PMID 28877994]; SPRTN (BioGRID) [PMID 23042605]; SPTAN1 (IntAct) [PMID 28877994]; SPTBN1 (IntAct) [PMID 28877994]; SQSTM1 (IntAct) [PMID 28877994]; SRC (IntAct) [PMID 28877994]; SRRM2 (IntAct) [PMID 28877994]; SRRT (IntAct) [PMID 28877994]; SSR1 (IntAct) [PMID 28877994]; STAU1 (BioGRID) [PMID 36232890]; STOML2 (IntAct) [PMID 28877994]; STON2 (IntAct) [PMID 28877994].
LACTB interacts with SURF1 (BioGRID) [PMID 32877691]; TCEAL7 (IntAct/BioGRID) [PMID 30021884]; TFAM (BioGRID) [PMID 31536960]; TIMM13 (IntAct/BioGRID) [PMID 31617661]; TIMM29 (BioGRID) [PMID 32877691]; TIMM8A (IntAct/BioGRID) [PMID 31617661]; TIMMDC1 (IntAct/BioGRID) [PMID 31617661]; TNF (BioGRID) [PMID 27545878]; TNIP2 (BioGRID) [PMID 27609421]; TOMM70 (IntAct/BioGRID) [PMID 31617661]; TP53 (BioGRID) [PMID 29899406]; TRIM67 (BioGRID) [PMID 36215168]; TSN (BioGRID) [PMID 33961781]; TTC19 (IntAct/BioGRID) [PMID 31617661]; TUFM (BioGRID) [PMID 31536960]; UBC (BioGRID) [PMID 28190767]; UBXN2A (BioGRID) [PMID 26389662]; UBXN2B (BioGRID) [PMID 26389662]; UQCRC1 (BioGRID) [PMID 31536960]; UQCRC2 (BioGRID) [PMID 31536960]; USP30 (IntAct/BioGRID) [PMID 31617661]; VCP (BioGRID) [PMID 31536960]; VPS35 (IntAct) [PMID 24980502]; WWP1 (BioGRID) [PMID 35264565]; WWP2 (BioGRID) [PMID 31048545].
LACTB interacts with YME1L1 (IntAct/BioGRID) [PMID 31617661]; ZNFX1 (IntAct/BioGRID) [PMID 26496610].
LACTB is in a complex with DAP3 (CORUM) [PMID 14681386]; KGD4 (CORUM) [PMID 14681386]; MRPL1 (CORUM) [PMID 14681386]; MRPL10 (CORUM) [PMID 14681386]; MRPL11 (CORUM) [PMID 14681386]; MRPL12 (CORUM) [PMID 14681386]; MRPL13 (CORUM) [PMID 14681386]; MRPL14 (CORUM) [PMID 14681386]; MRPL15 (CORUM) [PMID 14681386]; MRPL16 (CORUM) [PMID 14681386]; MRPL17 (CORUM) [PMID 14681386]; MRPL18 (CORUM) [PMID 14681386]; MRPL19 (CORUM) [PMID 14681386]; MRPL2 (CORUM) [PMID 14681386]; MRPL20 (CORUM) [PMID 14681386]; MRPL21 (CORUM) [PMID 14681386]; MRPL22 (CORUM) [PMID 14681386]; MRPL23 (CORUM) [PMID 14681386]; MRPL24 (CORUM) [PMID 14681386]; MRPL27 (CORUM) [PMID 14681386]; MRPL28 (CORUM) [PMID 14681386]; MRPL3 (CORUM) [PMID 14681386]; MRPL30 (CORUM) [PMID 14681386]; MRPL32 (CORUM) [PMID 14681386]; MRPL33 (CORUM) [PMID 14681386].
LACTB is in a complex with MRPL34 (CORUM) [PMID 14681386]; MRPL35 (CORUM) [PMID 14681386]; MRPL36 (CORUM) [PMID 14681386]; MRPL37 (CORUM) [PMID 14681386]; MRPL38 (CORUM) [PMID 14681386]; MRPL39 (CORUM) [PMID 14681386]; MRPL4 (CORUM) [PMID 14681386]; MRPL40 (CORUM) [PMID 14681386]; MRPL41 (CORUM) [PMID 14681386]; MRPL42 (CORUM) [PMID 14681386]; MRPL43 (CORUM) [PMID 14681386]; MRPL44 (CORUM) [PMID 14681386]; MRPL45 (CORUM) [PMID 14681386]; MRPL46 (CORUM) [PMID 14681386]; MRPL47 (CORUM) [PMID 14681386]; MRPL48 (CORUM) [PMID 14681386]; MRPL49 (CORUM) [PMID 14681386]; MRPL50 (CORUM) [PMID 14681386]; MRPL51 (CORUM) [PMID 14681386]; MRPL52 (CORUM) [PMID 14681386]; MRPL53 (CORUM) [PMID 14681386]; MRPL54 (CORUM) [PMID 14681386]; MRPL55 (CORUM) [PMID 14681386]; MRPL9 (CORUM) [PMID 14681386]; MRPS10 (CORUM) [PMID 14681386].
LACTB is in a complex with MRPS11 (CORUM) [PMID 14681386]; MRPS12 (CORUM) [PMID 14681386]; MRPS14 (CORUM) [PMID 14681386]; MRPS15 (CORUM) [PMID 14681386]; MRPS16 (CORUM) [PMID 14681386]; MRPS17 (CORUM) [PMID 14681386]; MRPS18A (CORUM) [PMID 14681386]; MRPS18B (CORUM) [PMID 14681386]; MRPS18C (CORUM) [PMID 14681386]; MRPS2 (CORUM) [PMID 14681386]; MRPS21 (CORUM) [PMID 14681386]; MRPS22 (CORUM) [PMID 14681386]; MRPS23 (CORUM) [PMID 14681386]; MRPS24 (CORUM) [PMID 14681386]; MRPS25 (CORUM) [PMID 14681386]; MRPS26 (CORUM) [PMID 14681386]; MRPS27 (CORUM) [PMID 14681386]; MRPS28 (CORUM) [PMID 14681386]; MRPS30 (CORUM) [PMID 14681386]; MRPS31 (CORUM) [PMID 14681386]; MRPS33 (CORUM) [PMID 14681386]; MRPS34 (CORUM) [PMID 14681386]; MRPS35 (CORUM) [PMID 14681386]; MRPS5 (CORUM) [PMID 14681386]; MRPS6 (CORUM) [PMID 14681386].
LACTB is in a complex with MRPS7 (CORUM) [PMID 14681386]; MRPS9 (CORUM) [PMID 14681386].